Renibacterium salmoninarum ATCC 33209: curated Gene Ontology annotations
Source: UniProt-GOA
Evidence codes: ISS sequence or structural similarity

glycerol kinase activity (molecular function, GO:0004370)
- glpK (Glycerol kinase): enables, ISS

glycerol metabolic process (biological process, GO:0006071)
- glpK: involved in, ISS
